Organism: Homo sapiens
Source: Gene Ontology annotations
Aspect: biological process
Evidence codes: IGI genetic interaction; ISS sequence or structural similarity

Genes annotated directly (4):
- ITGB1 (integrin subunit beta 1): acts upstream of or within negative effect, ISS (occurs in brain gray matter)
- AGER (advanced glycosylation end-product specific receptor): involved in, IGI with APP (happens during prime adult stage; occurs in CA1 stratum radiatum; happens during late adult stage; occurs in CA1 stratum radiatum) PMID:15457210
- SLC12A2 (solute carrier family 12 member 2): acts upstream of or within, ISS; ISS (occurs in pyramidal layer of CA1; occurs in hippocampal pyramidal neuron; happens during neonate stage; occurs in pyramidal layer of CA3; occurs in hippocampal pyramidal neuron) PMID:16227993; ISS (occurs in pyramidal layer of CA3; occurs in hippocampal pyramidal neuron; happens during neonate stage) PMID:16227993
- APP (amyloid beta precursor protein): involved in, IGI with AGER (happens during prime adult stage; occurs in CA1 stratum radiatum; occurs in CA1 stratum radiatum) PMID:15457210

Further genes annotated to more specific terms (2):
PRKN STX1B

GO term: regulation of spontaneous synaptic transmission
Any process that modulates the frequency, rate or extent of spontaneous synaptic transmission.
Identifier: GO:0150003
Parent terms: is a modulation of chemical synaptic transmission
Regulates: regulates spontaneous synaptic transmission
Child terms with annotated genes: regulation of spontaneous neurotransmitter secretion (2)
